Disease: Adenocarcinoma of duodenum
Species: Homo sapiens
Database: DisGeNET, all sources
UMLS: C0278804
Class: Neoplastic Process

Score 0.1 to 0.3 (6):
- APC (APC regulator of Wnt signaling pathway)
- BMPR1A (bone morphogenetic protein receptor type 1A)
- MLH1 (mutL homolog 1)
- MSH2 (mutS homolog 2)
- NTHL1 (nth like DNA glycosylase 1)
- GREM1 (gremlin 1, DAN family BMP antagonist)

Score below 0.1, mostly text-mined (8):
- KRAS (KRas proto-oncogene, GTPase)
- MUC1 (mucin 1, cell surface associated)
- CD44 (CD44 molecule (IN blood group))
- MGMT (O-6-methylguanine-DNA methyltransferase)
- MUC6 (mucin 6, oligomeric mucus/gel-forming (gene/pseudogene))
- TP53 (tumor protein p53)
- BECN1 (beclin 1)
- RICTOR (RPTOR independent companion of MTOR complex 2)
